Organism: Homo sapiens
Source: ChEA3 tissue library, muscle
Content: genes co-expressed with the factor in samples of this tissue

Co-expressed genes (300):
NIPBL, BPTF, ZNF292, POU2F1, PHIP, ALMS1, DICER1, ANKRD17, NF1, SCAF11, ATAD2B, SETD2, USP34, ATF7IP, ARHGAP5, RSF1, TET2, QSER1, ZDBF2, PIAS1, TRIM33, BRAF, LCOR, MPHOSPH9, BAZ2B,
PHF3, HELZ, MLLT10, ZMYM2, MGA, ZNF254, RP11-33B1.1, REST, FGD6, ZBTB37, DMXL1, MYSM1, LRBA, CHD7, ZNF644, CPLANE1, KMT2A, CHD9, TJP1, FAM135A, LCORL, TNRC6B, BRWD1, MED13L, WDFY3,
NAA25, RBM12B, RFX3, NHLRC2, ZKSCAN8, BIRC6, TAS2R15P, CCNT1, DIP2B, GAPVD1, AAK1, PDS5B, KIAA1958, RAPGEF6, ERCC6L2, GSK3B, KDM5A, ZFYVE16, ZNF141, ZNF606, EMSY, ACVR2B, BDP1, LNPEP, SYDE2,
NR2C2, PTBP2, HDAC1P2, HMBOX1, MKLN1, PRR14L, BLTP1, KMT2E, SP1, MALT1, ATXN2, LRP6, DDX6, DMTF1, PPP6R3, SSBP2, NSD3, TET1, RP11-820K3.2, UTRN, MBD5, CEP192, RAPGEF2, VPS54, GPATCH2L,
PSMD10P1, BMPR1A, TAS2R30, NCOA2, DOP1A, AGO3, ZNF652, RUNX1T1, RP11-311B14.1, ERBB4, UBR5, NPAT, OTOGL, WDR33, ATRX, ZNF638, HEATR5B, SENP6, HNRNPRP1, NFAT5, FILIP1, CENPC, FIGN, MDM4, KIF21A,
ASH1L, STRBP, CLOCK, GTF3AP2, SENP1, PPP1R12A, RICTOR, MYO9A, PBRM1, ZNF451, MED13, KAT6A, GDAP2, HIPK3, SCAF8, NSD1, MON2, PHC3, SLK, CEP97, AFF4, ZC3H14, RALGAPA1, MAK, MPDZ,
RP11-82O19.2, PHB1P2, ZBTB10, TAS2R50, GARNL3, HECTD4, CCNT2, WNK1, DENND4C, AC024067.1, TAS2R18P, BRD10, CBX5, BTBD7, ZNF148, LMBR1, KMT2C, LRIG2, ANKRD36B, ARFGEF1, ZNF134, JMJD1C, PROX1, PAPOLG, SYNRG,
PIKFYVE, HIVEP1, ZNF81, RANBP2, PRH2, DLG2, LRRTM3, PBX1, CEP95, APC, ZNF507, TNKS, BTF3L4P4, CTD-2339M3.1, UBN2, DDX18P1, RP1-37M3.8, ZNF124, RLF, NCOR1, RBFOX2, KDM4C, DGKH, ANKRD36, LRCH3,
KANSL1L, NKTR, ELF2, WAPL, DENND5B, CHD6, ZNF207, ZNF782, CRLF3, AC092881.1, ARHGAP42, SMAD2, RANBP17, ZBED6, EP300, TAS2R63P, PRSS48, ATF2, SPG11, MARCHF6, USP9X, INO80D, RP11-296O14.2, RP11-415D17.1, MRPL42,
CNOT1, CCDC141, CEP295, CDK13, ZNF460, ZNF43, LONP2, ZNF608, MTR, LATS1, CHD2, FREM2, RP11-342L8.2, RALGAPA1P1, RNF19A, AKAP9, RP11-358D17.1, TRIP12, AP000769.1, DCAF16, GOLGB1, PIK3C3, VPS13C, ZNF236, AMELX,
RP11-263K4.1, ZNF264, USP37, BOD1L1, ABI2, ZNF407, QKI, SETX, EPB41L5, ZNF649, TPR, SHPRH, UBXN2B, GAB1, ICE2, RC3H1, ARIH1, RP11-98H4.4, SENP7, CTD-2381F24.1, MED12L, ZNF8, KCNH7, CACYBPP1, TAS2R46,
SPICE1, PRRC2C, ZNF587, TAOK1, XRN1, CEP350, ZNF587B, SENP5, CAMSAP2, ZNF800, STRN, RP11-393I2.2, NBEA, AC080125.1, BRWD3, MBTD1, RTTN, MAP3K2, OTULIN, INTS2, USP45, SMAD4, MTX3, RFX7, ITCH

Transcription factor: ARID2 (AT-rich interaction domain 2)
